Gene set: HCC38_BREAST
Species: Homo sapiens
Database: Harmonizome dataset CCLE Cell Line Proteomics
Description: Breast Invasive Ductal Carcinoma cell line (Cancer Cell Line Encyclopedia)
Link: https://depmap.org/portal/cell_line/HCC38_BREAST
Set type: cell line
Association: gene-cell line associations by differential expression of genes across cell lines
Measurement: protein expression by mass spectrometry

Genes (346):
F8, SLFN11, CUTC, DPP8, RPS6KA2, CDK10, LYRM7, IFIT3, SYNM, SP6, GEMIN6, SETDB2, ATE1, SH3GLB1, EIF6, SRXN1, SMIM13, MMGT1, CDC20, LIN37, SUGCT, ADNP2, ANKZF1, GNB3, PIAS1,
C12orf57, TMEM45B, IFI30, IRAK4, MBD1, PDE4DIP, N4BP3, OSBP2, C9orf78, CHM, CPLX2, STK17B, PTPN1, RNF7, GPC6, TRAPPC12, MED7, BRAT1, CHD9, NAA20, SFMBT1, UPF1, PPP1R1B, TUBB2B, CLIP2,
POLDIP3, RPL17, ATN1, ATF7, EIF3B, MCTS1, THUMPD3, ACBD7, PSMD1, POLR3K, BLZF1, RELCH, ATP7B, E2F6, NIPAL1, TSFM, MT1G, ARMC6, TMEM167B, SLU7, PTPN9, CNRIP1, LRCH4, PSMD6, MACROH2A1,
RPS17, TMED5, KEAP1, TUT4, CENPK, HNRNPLL, PFKM, C3, FBXO7, RNF181, PARP10, PRRC2A, CXXC1, SP140L, HMGCR, AGK, SH3D19, TMEM219, FDPS, ATP7A, MED29, TAF3, NOMO2, ULBP2, TMED8,
PPP3CB, VPS37B, PDLIM7, SPTY2D1, PPP3CA, COA3, PLCB1, CSRP3, ITGA2B, GTF3C4, RCOR3, KYNU, AKAP6, ZNF282, METTL15, RUSC1, PIGA, SDR39U1, UAP1L1, GRSF1, RASAL2, NFIA, CHMP2A, TMEM68, SMG8,
TEX30, BCORL1, QRICH1, TTC5, ASB6, KDM6A, KPNA4, ELP4, NCOA7, TFRC, ITGB5, KDELR3, AK5, DNMT1, DUSP23, MED10, ACO2, RBCK1, ERCC4, HSPH1, GALNT5, RAB18, CAPN1, ZNF106, HSP90AB1,
UQCRB, SCN11A, WDHD1, FKBP4, HCLS1, RAB20, G6PD, NCALD, TSKU, AS3MT, PUF60, CAMK1, ENO1, PCBD1, U2AF1, WDTC1, TAF9, MTMR6, TBC1D2B, SNF8, S100A10, RPS27A, ZNF768, TRO, ZNF276,
PIP5K1C, SOX6, TIMM22, NSMCE3, PHPT1, CPTP, CSN2, LSM8, CHD1L, CASP8AP2, PGLS, IMPA2, ATXN3, GTF2B, PFN1, RNF31, TANC1, TPPP, ALAD, BHLHE41, IRF9, BCAR1, SLC27A4, PBDC1, PRKCG,
NUTF2, GEMIN8, LIMD1, NDUFB10, BCR, AMOTL2, LTV1, SP110, USP39, HDAC6, SNX15, ARMC10, LMBR1, CCDC6, ZBTB7A, VPS28, PCGF6, INTS12, RHBDF1, CEBPG, POFUT1, SPAST, MSH6, COL6A3, MAP2K4,
EIF4A2, MAOA, DFFA, NARS2, SDSL, TARS1, POLD3, LSM7, TNFRSF10A, ZNF407, DENND4C, MPHOSPH8, BCL3, TAX1BP3, GUK1, MCM10, PARD6B, MTAP, ZNG1A, RPS6KA5, DMAC1, GSKIP, EXOC5, EEF1A1, PSMD14,
THNSL1, UBASH3B, NRM, ATP6V1F, DPY19L1, ALG13, SFN, MGMT, DUS2, CCS, VAPB, WDR45B, LRIG1, MYO1G, ZCCHC9, SDR16C5, SMAD4, FUCA1, RANBP2, COQ8B, RAB11FIP4, MPST, ZKSCAN8, PRPF6, CAST,
NDUFAF3, GMPPA, C1orf52, USP7, POLR2A, FMNL3, PLA2G12A, USP8, BOLA2, AHCYL1, CEP120, UBE2Z, IGHM, KIF16B, MED31, RABGAP1, RHOC, CHMP4A, VLDLR, TCOF1, HAUS6, HADHA, KLRG2, SGSM3, NFYA,
DENND2B, RBM7, INTS2, ADGRL2, DNMT3B, ENSA, TCEA1, TRMT10A, BCL2, PTGR3, TPX2, DAZAP2, PITX3, YJU2, ZSCAN18, AGR3, WDR91, MTRF1L, MAN2A2, TSC22D4, SLC67A1, TSPYL1, SND1, NT5DC2, CSTB,
CDK5RAP3, CLPP, DBNL, IRS1, BCLAF1, TSEN2, SURF4, PELP1, SS18L2, GNL3, QSER1, ZWINT, ARL6IP6, ATP6V1B2, CLCN2, PDCD2, PMPCB, EIF3K, ATP1B3, SCO1, KRT10
